Paxip1 (PAX interacting (with transcription-activation domain) protein 1)
Mus musculus, ChIP-Atlas target genes

Method: ChIP-seq peaks within 1 kb of the transcription start site, averaged over public experiments; at most 1,000 genes are listed

Genes ranked by mean peak score (1000):
Bmal1, Eif2ak3, Cenpu, Sp2, Abhd2, Arid4a, Rnf5, Hnrnpc, Ankrd54, Glrx5, Ppm1m, Copz1, Rab5b, Tepsin, Ndufaf8, Zswim4, Opa3, Ska2, Prr11, Zfyve21, Xrcc3, Ube2c, Fam53c, Ogfod1, Nudt21,
Zfp689, G3bp1, Cyth1, AW549877, Atp5f1b, Rfx1, Zfp91, Lpxn, Rpl22, Nlk, Nudt2, Kif24, Ugt1a6a, Khsrp, Dolpp1, Wdfy4, Card6, Bfsp2, Osbp, Sp1, Hmgcs1, Zfp869, Fdft1, Camta1, Ints10,
Flywch1, Spring1, Rnft2, Cd53, Ppp6r3, Oasl1, Tmem94, Flad1, Golph3l, Cdk2ap2, Rmnd5a, Tom1, Tedc1, Zfp574, Birc3, Atad1, Rad54l, Anp32e, Tmem160, Zbtb5, AI467606, Kmt5c, Ensa, Grm6, Ankhd1,
Spata6, Ilf2, Mtor, Ap2a1, Nol6, Tespa1, Slfn3, Recql, Golt1b, Lrpprc, Polr1g, Tnrc6b, Gbp9, Vcp, Narf, Gatad2a, Mis12, Derl2, Zcchc2, Sharpin, Maf1, Ttc41, Hsp90b1, Ncdn, AU040320,
Pdk2, Spsb3, Nubp2, Rnf26, Tpra1, Cd37, Mvk, Mmab, Katnb1, Wfdc21, Rbms2, Tmx2, Med19, Il16, Samd9l, Coq7, Msh6, Bcas3, Nap1l4, Tom1l2, Mzb1, Drc3, Top2a, Otub2, Tomm40,
Arid1a, Gm51425, Slc39a3, Znhit3, Rnd1, Mgat1, Asxl1, Rab40c, Cyth2, Bbs12, Glcci1, Tmem266, Prkaca, Bcl7c, Stip1, Pgd, Dpep2, Phpt1, Usp5, Manf, Cdca3, Spag7, Got1, Kansl2, Crebzf,
Hyal2, Cd79a, Cnot3, Zbtb3, Usp22, Tcerg1, Ppfibp2, Ddx39a, Tprn, Rcl1, Ankrd39, Kctd9, Cdca2, Tdrkh, Ppp1r16b, Rab4b, Pxmp4, Dusp2, H2bc7, H2ac7, Haao, Hbp1, Eps15, Slc25a42, Dcaf7,
Dnm2, Wdr25, Wars1, Atg16l2, Tmem97, Cic, Rab11b, Gbp4, Gm12258, Tbcb, Polr2i, Oga, Dclre1c, Adgrl1, Rrbp1, Atg12, Ap3s1, Cul2, Gcdh, Cnpy3, Ttpal, Flcn, Prkdc, Mcm4, Chlsn,
Lca5, Gpr108, Atf7, Gatad2b, Zfp687, Per2, Plekhm1, Adam19, Tfcp2, Canx, Cdk5rap3, Kat6b, Paip2b, Eri3, Zfp143, Gm5165, Traf2, Hdac2, Tesk2, Swsap1, Il2rg, Zfp68, Ung, Ppm1b, Cdc25c,
Hnrnpf, Wbp1l, Rnasek, Lrch4, Ptcd1, Cpsf4, Zfp961, Xxylt1, Rab3a, Rasgrp3, Gpatch3, F9, Odad1, Ptk2, Rspry1, Psme3ip1, Ankfy1, Mccc1, Sarnp, Ormdl2, Sp110, Ticrr, Nabp2, Ablim1, Tspyl1,
Prkrip1, Slc46a3, Sel1l, Wwox, Rbbp5, Cxcr5, Nfatc2ip, Fhit, Tmem260, Sytl3, Slbp, Msantd4, Immp1l, Elp4, Yif1a, Amz2, Sbno2, Isoc2b, Herc2, Cd79b, Ypel5, Ckap5, Pnpo, Opa1, Spc24,
Hivep3, Dcaf15, Abtb2, Sspn, Arhgap30, Kdm4b, Gm7592, Niban3, Ints4, Dnmt1, Yars1, S100pbp, Cyb5a, Snx32, Drosha, Creld2, Alg12, 6030458C11Rik, Cited2, Hgs, Arl16, Proser1, Nhlrc3, Dennd4a, Ncoa2,
Rrp9, Parp3, Lin52, Aldh6a1, Vps51, Ybx1, Zfyve26, Rad51b, Fbxo33, Cdca8, Aars1, Airim, Rps28, Ndufa7, Katnal2, H4f16, Ddx56, Mcm3, Sacm1l, Hsd17b12, Arf2, Tubb4b, Palb2, Isoc2a, Dctn5,
Rpn2, Nucb2, Mroh8, Sack1d, Ciart, Hpgds, Cd180, Traf7, Klf6, Evi5l, Nmral1, Tjp3, Srpra, Foxred1, Dcun1d4, Kansl3, Pigm, Ankrd13a, Tlr9, Pin1, Mlst8, Mef2c, Brip1, Fbxo31, Usp12,
Myl12a, Maco1, Hspa5, Aldh4a1, Akr1e1, Srgap2, Pabpn1, Fam72a, Eif3b, Zfp120, Oaz1, Mthfd1, Alkbh6, Pou2af1, Cmc2, Cenpn, Hsf2, Pxk, Gtpbp3, Wdr62, Tnfrsf8, Msmo1, Tst, Mpst, Elavl1,
Uros, Prpf8, Bccip, Endou, Ogfod2, Cnot6, Psat1, Neil1, Ibtk, Stt3a, Acyp1, Dnajc4, Psmd4, Nfe2l1, Dpp9, Ccdc88b, Zswim3, Incenp, Acot8, Tnpo1, Tmem229b, Calm3, Bsdc1, Wwp1, Qrich1,
Pcnx3, Mtmr6, Map3k11, Fkbp8, Dut, Ap3m2, Scd2, Rbm15, Ifih1, Acox3, Srebf2, Mxd4, Tbxa2r, Scarb1, Cybc1, Actl6a, Trim45, Ivd, Rbm48, Pex1, Zfp691, Tgif1, Selenow, Nedd9, Faap24,
Tob1, Gm6712, Asah1, Rbks, Itsn1, Cryzl1, Babam2, Stat3, Plag1, Dusp22, Camk2d, Ankzf1, Sars2, Mrps12, Edrf1, Phf11b, Cnot1, Rap2a, Ngdn, Lnpep, Cetn4, Slc25a28, Anp32a, Ncoa4, Cabcoco1,
Tomt, Snrpc, Lamtor1, Cdkn3, Ell3, Spryd3, Ift27, Dedd2, Tars2, Ruvbl1, Pex14, Frat1, Qtgal, Trappc9, Nphp4, Mnt, Kcnab2, Them6, Dbp, Cass4, Ruvbl2, Kif1b, Gys1, Paf1, Os9,
Med29, Alkbh7, Akr1b1, Ppat, Paics, Vps72, Snrnp25, Smpd3, Fus, Fchsd2, Slco5a1, Septin11, Dnajb5, Snx15, Rnf181, Insr, Bbc3, Mpp2, Gorab, Pwwp2a, Pcid2, D8Ertd738e, Cul4a, 9930111J21Rik2, Zfp810,
Slc25a39, Hnrnpl, Colgalt1, Zdhhc16, Stk11, Fbh1, Exosc1, Ankrd16, Wdr70, Phrf1, Mxd1, Lamtor4, Bzw1, Arhgap24, Rps3a1, Fryl, Cnep1r1, Trmt1, Ppm1l, Pold1, Kdm6a, Dlgap5, Cdk12, Ubald2, Cdiptos,
Cdipt, 9930111J21Rik1, Polr1d, Lnx2, Speer1h, Denr, Araf, H2bc4, H2ac6, Arsg, Limd2, Itgb1, Zfp513, Ubc, Mterf2, Ms4a1, Baz1b, Tmem218, Map3k3, Bcl2a1d, Akap8l, H2-Q4, Psmb2, Klhl25, Zfand4,
Unc93b1, Jpt2, Gm14326, Xrcc1, Pinlyp, Zfp654, Far1, Cggbp1, Wdr27, 1600012H06Rik, Ube2i, Gsk3b, Sugct, Mplkip, Ube2b, Sde2, Rere, Cltc, Zfp609, Prdm15, Mon1b, H1f8, Krt222, Gls, Blnk,
Sfpq, Sdhaf1, Pou2f1, Selenos, Rplp0, Cyp2u1, Pex16, Mtmr4, Slc19a2, Nfkbiz, Sptlc2, Gbp8, Adnp2, Srp19, Fam20b, Dapk3, Crem, Chmp5, Bag1, Gpbp1, Dguok, Arrdc4, Arap1, Zfp386, Zfp101,
Sdf2l1, Grk6, Oosp1, Kansl1, Trappc11, Srcap, Rwdd4a, Tmem167b, Mphosph8, Inpp5a, Slamf7, Rabl3, Gtf2e1, Ing1, Gadd45a, Ciita, Calr, Tbc1d10b, Mylpf, Dnajc16, Zfp775, Umad1, Rpa3, Rogdi, Prpf40a,
Pnn, Pcyox1l, Arl6ip6, Irgc, Fos, Bcl2a1b, Tcf19, Cchcr1, Isy1, Nmnat1, Lzic, Zbtb47, Dnaaf10, Rchy1, Pno1, Hnrnpab, Gale, Anapc5, Dok3, Laptm4a, Ints12, Gstcd, B230307C23Rik, Tmem256, Nlgn2,
Cry2, Pdhb, M6pr, Dctpp1, Gpr18, Cd74, Tef, Zfp668, Rtraf, Rps29, Kcnj1, H1f2, Ndufb3, Glce, Hycc2, Timm50, Rapgef6, Phb1, Osbpl9, Mrtfa, Atg101, Actr1a, H2ac25, Cyld, Angptl4,
Zfp809, Psmd5, Eya2, Rab8a, Mapk9, Gtf3c6, Cd69, Orc2, Zfp667, Tpcn1, Drc10, Rps12, Mfsd1, Lonp1, Cstf2t, Catsperd, Hscb, Chek2, Vps26a, Usf3, Rcor1, G3bp2, Elmo2, Styxl1, Mynn,
Mdh2, Fam76a, Ccdc134, Usf1, Tigd5, Nktr, Ndufa2, Ik, Eef1d, Drg2, Tti2, Slc38a10, Irag2, Gstt2, Mcm5, Tk1, Myh10, Mrps31, Afmid, Ube2d3, Miga2, Sesn3, Ift140, Cramp1, Eppk1,
Clptm1, Ube2s, Tagap, Atxn7l1, Cdc25a, Xrcc4, Vps4b, Tmem167, Taok3, Cables2, Usp36, Orc5, Cacybp, Vbp1, Idi1, Armc1, Rufy1, Eed, Cct8, Cabin1, Slc35e2, Nrdc, Ndufs7, Mcm10, Maea,
Fh1, Gpn1, Cmah, Ccdc85c, Ttbk2, Smarcd2, Arl6ip1, Rab5c, Pnkd, Cep41, Aktip, Aamp, Zfp955b, Mtres1, Gabpb2, Arf4, Alkbh3, Plpp1, Mtg1, Kpnb1, Hmgb1, Vars1, D17H6S56E-5, Thap1, H2az2,
Riok1, Cage1, Xab2, Uqcrh, Tbc1d15, Phf12, Pet100, Lrrc41, Cetn3, Zfp128, Zbtb37, Tmco1, Rbm39, Ip6k1, Nfkbia, Gtpbp1, Egln2, Zfp658, Rps6ka2, Nsa2, Gfm2, Clec2d, Tubgcp5, Tcf3, Syt2,
Zbtb22, Gm14410, Fam204a, Rap2b, Cdc20, Casp4, Stat4, Rita1, Npc2, Nmt1, Isca2, Ddx54, Tlr4, Srp9, Fam76b, Cep57, Arnt, Ptbp1, Psma5, Nlrp1b, Napa, Lgmn, Dhcr7, Por, Zfp781a,
Ankrd11, Pdp2, Mrpl19, Acsl1, Qser1, Phkg2, Nop14, Grk4, Zfp958, Rmi1, Psph, Madd, Kctd7, Hnrnpk, Cct6a, Aspm, Smc3, Nf2, Gmfg, Gm45871, Cox19, Qars1, Cep20, Rbm4, Slc68a2,
Cdr2, Gm6710, Gm14391, Ccdc50, Zbtb32, Actr2, Mettl25, Ccdc59, Ublcp1, Gnas, Traf3ip3, Osbpl2, Lin54, Itprip, Adissp, Zfp81, Rbm14, Polr2a, Pole3, Gm21992, Eif4a1, 4933430I17Rik, Ubl7, Tlr6, Tada3,
Ppp2r5e, Noct, Arpc4, Tff1, Pknox1, Nutf2, Ccnyl1, Tor4a, Fnbp4, Fdps, E2f3, Dnaaf3, Dhrs9, Pik3c2a, Paox, Galnt10, Hs3st3b1, Coasy, Atp5f1e, Uba5, Rpusd1, Rpl26, Chtf18, Cdkl1, Bcl2a1a,
Acad11, Yju2, Ubb, Srm, Rheb, Knl1, Psmb3, Hjurp, H2-L, H2-D1, A730008H23Rik, Stx5a, Klhdc4, Fhip1b, Cabp1, Tex54, Stat1, Stard4, Slc3a2, Poc5, Aftph, Uqcrq, Slfn10, Dohh, Asf1b,
Slc25a4, Mrpl37, Mief2, Get3, Flii, Cyb5rl, Ddit3, Camk2a, Zranb1, Hdac10, Ubxn6, Snx17, Msh2, Hdgfl2, Eif2b4, Sec61g, Zbtb40, Tma16, Snx1, Pms2, Mlec, Lss, Iars1, Ctla4, Aimp2,
Sf3b5, Rprd2, Filip1l, Eif5, Wdr36, Ssbp1, Rwdd1, Bmf, Zmym2, Pold2, Bod1l, Aacs, Hspa4, Gripap1, Taco1, Gins3, Gas2l3, Crlf2, Ptges2, Morf4l2, Zfp119a, Tma7, Itpkc, Herpud1, Ccdc51,
Relch, Pold4, Pign, Hsbp1, Frat2, Ccdc61, Mpc2, Dcaf6, Jpt1, Derl3, Cdc42se2, Bank1, Hdac9, Haspin, Armh3, Speer1m, Nasp, Rpl9, Npm2, Lias, Ints14, Usp1, Rpp38, Mrpl11, Gm21814
